# Townes-Brocks syndrome

Organism: Homo sapiens
Source: Alliance of Genome Resources disease annotations
Evidence codes: IAGP association of genotype and phenotype; IEA electronic annotation

A syndrome that is characterized by imperforate anus, dysplastic ears often associated with sensorineural and/or conductive hearing impairment, and thumb malformations.

Associated genes (5):
- DACT1 (dishevelled binding antagonist of beta catenin 1): implicated, IAGP
- SALL1 (spalt like transcription factor 1): implicated, IAGP | implicated via orthology, IEA based on Sall1 (Mmu), salr (Dme)
- SALL2 (spalt like transcription factor 2): implicated via orthology, IEA based on salr (Dme)
- SALL3 (spalt like transcription factor 3): implicated via orthology, IEA based on salm (Dme)
- SALL4 (spalt like transcription factor 4): implicated via orthology, IEA based on salm (Dme), salr (Dme)

Identifier: DOID:0050887
Synonyms: anal-ear-renal-radial malformation syndrome; deafness-imperforate anus-hypoplastic thumbs syndrome; imperforate anus-hand and foot anomalies syndrome; imperforate anus with hand, foot, and ear anomalies; REAR syndrome; renal-ear-anal-radial syndrome
Parent terms: is a autosomal dominant disease; is a sensorineural hearing loss; is a imperforate anus; is a syndrome; is a Multiple Abnormalities
